Larsen-like syndrome B3GAT3 type
Homo sapiens, Rat Genome Database disease ontology annotations

A syndrome that is characterized by laxity, dislocations and contractures of the joints, short stature, foot deformities (e.g. clubfeet), broad tips of fingers and toes, short neck, dysmorphic facial features (hypertelorism, downslanting palpebral fissures, upturned nose with anteverted nares, high arched palate) and various cardiac malformations and has material basis in homozygous mutation in the B3GAT3 gene on chromosome 11q12.

Identifier: DOID:0080575
Synonyms: autosomal recessive Larsen syndrome; JDSCD; Larsen syndrome, recessive; Larsen syndrome, recessive type; multiple joint dislocations, short stature, and craniofacial dysmorphism with or without congenital heart defects; multiple joint dislocations, short stature, craniofacial dysmorphism, and congenital heart defects
Parent terms: is a autosomal recessive disease; is a congenital heart disease; is a Larsen-Like Syndromes; is a Growth Disorders; is a Craniofacial Abnormalities
Evidence codes: IAGP association of genotype and phenotype

Genes annotated directly (3):
- B3GAT3 (beta-1,3-glucuronyltransferase 3): IAGP from ClinVar; IAGP from OMIM; IAGP from ClinVar PMID:16199547; 10 more
- CHST3 (carbohydrate sulfotransferase 3): IAGP from ClinVar PMID:25741868
- COL11A2 (collagen type XI alpha 2 chain): IAGP from ClinVar PMID:25741868
